Organism: Candida tropicalis MYA-3404
Source: Gene Ontology annotations
Aspect: molecular function
Evidence codes: IEA electronic annotation

Genes annotated directly (2):
- SHM1: enables, IEA
- SHM2: enables, IEA

GO term: glycine hydroxymethyltransferase activity
Catalysis of the reaction: (6R)-5,10-methylene-5,6,7,8-tetrahydrofolate + glycine + H2O = (6S)-5,6,7,8-tetrahydrofolate + L-serine.
Identifier: GO:0004372
Parent terms: is a hydroxymethyl-, formyl- and related transferase activity
